Organism: Rattus norvegicus
Source: Gene Ontology annotations
Aspect: biological process
Evidence codes: IEA electronic annotation; ISO sequence orthology; ISS sequence or structural similarity

Genes annotated directly (2):
- Ctsl (cathepsin L): involved in, ISO
- Gas6 (growth arrest specific 6): involved in, ISS; IEA

GO term: fusion of virus membrane with host plasma membrane
Fusion of a viral membrane with the host cell membrane during viral entry. Results in release of the virion contents into the cytoplasm.
Identifier: GO:0019064
Synonyms: viral envelope fusion with host cell membrane; viral envelope fusion with host membrane; viral envelope fusion with host plasma membrane
Parent terms: is a membrane fusion involved in viral entry into host cell; is a membrane fusion
